GO term: separase-securin complex
Species: Caenorhabditis elegans
Database: Gene Ontology annotations
Description: A protein complex that includes separase (a protease which cleaves cohesin as part of chromosome separation) and securin, a protease inhibitor. Chromosome separation is inhibited until securin is degraded by the Anaphase Promoting Complex (APC).
Identifier: GO:1990520
Synonyms: Cut1-2 complex
Parent terms: is a endopeptidase complex
Aspect: cellular component
Evidence codes: IDA direct assay

Genes annotated directly (2):
- ify-1 (Securin-like protein): part of, IDA PMID:27249343
- sep-1 (Separin homolog sep-1): part of, IDA PMID:27249343
